microRNA set: NatA complex (GO:0031415)
Species: Mus musculus
Database: miEAA, GO Annotations indirect mature

microRNAs (6):
- mmu-miR-19b-3p
- mmu-miR-181a-5p
- mmu-miR-340-5p
- mmu-miR-329-3p
- mmu-miR-362-3p
- mmu-miR-301b-3p
